Organism: Homo sapiens
Source: ChEA3 tissue library, colon
Content: genes co-expressed with the factor in samples of this tissue

Co-expressed genes (300):
SSNA1, SELENOH, MCRIP1, AURKAIP1, NAT14, CCDC85B, GADD45GIP1, SIVA1, BBLN, AP2S1, RNH1, BANF1, ACD, MZT2B, RANGRF, NUBP2, TMEM160, MLST8, LAGE3, DRAP1, ADISSP, SCAND1, DGCR6L, PTPA, EIF3G,
NME3, NFKBIL1, MRPL28, TSSC4, MIIP, EMD, FPGS, GPX1, DOHH, CLPP, TBCB, PELP1, WDR18, SLX9, SF3A2, PDAP1, EXOSC4, CHID1, PEMT, MZT2A, FBL, NAA10, DNLZ, DPP7, TARBP2,
NOC4L, PAFAH1B3, NDUFA11, TRMT2A, PUF60, RNASEH2C, NSUN5, SSBP4, DPH7, POLR2E, MRPL38, AIP, YDJC, MRPS34, PARK7, GNL1, PIH1D1, TSEN34, ZNHIT2, SGTA, GSTO1, TSR3, MAD2L2, GPS1, UBXN1,
MRPS12, POLD1, LIG1, RFXANK, TELO2, ZNF581, SLC2A4RG, SNRPA, ZNF579, TBL3, NOSIP, CTU1, SPOUT1, IFRD2, R3HCC1, MEN1, NXT1, POLD2, HSF1, GTF2H4, MRPS2, DCTN3, POLR2J, YIF1B, DYNC2I2,
BCL2L12, SNRPC, CCDC137, KRT10, KLC2, RPS19BP1, PSMC3, PTDSS2, TAF6, SMARCB1, PPP4C, TPRA1, H2AX, SARS2, PRKRIP1, CUEDC2, NUDT1, FDX2, MRPS24, TAF6L, TRAPPC2L, EIF5A, ZNF668, ARL2, CUTA,
PAXX, TMED1, FAU, SAC3D1, RPLP1, HMBS, SCYL1, TMEM147, DCAF15, RRP1, POP7, TMUB1, OGFR, ATP6V0E2, CCDC12, TMEM203, ZNF296, DUS3L, DAPK3, PRMT1, NHP2, APRT, C1orf35, TRMT112, URM1,
PRPF31, GPX4, RHBDD3, PEX10, PTGES2, GPR137, PSMB6, MTFP1, TWF2, PFDN6, B4GALT2, KPTN, ZNF865, UBE2I, FBXL15, EEFSEC, UBE2M, YJU2, ELP5, RFNG, RPUSD1, TRMT61A, ZNF787, RPP21, MRPL41,
MBD3, HDHD5, BAX, STK32C, POLR2F, TOMM7, GNB2, SZRD1, CHTF18, RPS5, SART1, TKT, ZNF593, LLGL1, THOP1, PIAS4, MRPS26, ZNF580, NDUFS8, PQBP1, LRP3, AC012314.1, AC012314.2, AC012314.3, AC012314.4,
AC012314.5, AC012314.6, TIMM13, ELK1, PKN1, CTU2, ISOC2, PRR7, MIER2, TRMT1, ANTKMT, PTOV1, RIC8A, UBL7, UXT, B3GALT6, NME2, WRAP53, BCS1L, DDX56, NAT9, KLHDC3, HIRIP3, CCDC124, TMEM161A,
PIDD1, USP11, UBTD1, ERI3, U2AF2, IMP4, ROMO1, UBE2J2, ZNF48, BEX3, B3GAT3, NDUFAF8, MEPCE, PKMYT1, WDR46, PPP1R14B, MLF2, INAFM1, COPS7A, ERF, VARS1, MCAT, IRF2BP1, PSMC4, CPNE1,
DDX41, PANK4, CHCHD2, CUEDC1, HRAS, FANCG, PAGR1, UQCC4, EIF4EBP1, IMPDH1, TSR2, MRPL17, SLC39A3, ATAD3A, TEDC1, ARF5, MRPL4, KCTD17, TRIR, MRPL20, SLC10A3, MVB12A, CCS, LZTS2, EMC6,
ARMC5, PTMS, PSMA7, RRP9, HES4, CDC34, MRPL23, DNAJC30, DPM2, LRFN4, EIF3F, FAAP100, HNRNPA0, RPL18A, HSPBP1, SWI5, MRPS7, BRMS1, ZDHHC8, ADM5, AAAS, RNF126, PES1, TK1, TMEM205

Transcription factor: ZNF428 (zinc finger protein 428)
